S100A8 (Homo sapiens): relations recorded in curated interaction databases

S100A8 interacts with ACE2 (BioGRID) [PMID 36057605]; AGPAT1 (BioGRID) [PMID 33961781]; AGR2 (BioGRID) [PMID 31436131]; ALB (BioGRID) [PMID 31536960]; ANXA2 (BioGRID) [PMID 24981860]; APP (BioGRID) [PMID 21832049]; APTX (BioGRID) [PMID 33961781]; ARHGEF10 (IntAct/BioGRID) [PMID 32203420]; ARNT (BioGRID) [PMID 24981860]; ASB3 (BioGRID) [PMID 17353931]; ATP6AP2 (BioGRID) [PMID 33961781]; ATXN3 (BioGRID) [PMID 30455355]; AURKB (BioGRID) [PMID 31586073]; AZGP1 (BioGRID) [PMID 24981860]; BAG3 (BioGRID) [PMID 23824909]; BECN1 (BioGRID) [PMID 21971985]; BIRC3 (BioGRID) [PMID 30948266]; BRF1 (BioGRID) [PMID 30413534]; BTRC (BioGRID) [PMID 36199071, 37689310]; C18orf21 (BioGRID) [PMID 33961781]; C1orf35 (BioGRID) [PMID 33961781]; CASP14 (BioGRID) [PMID 24981860]; CCNYL1 (IntAct/BioGRID) [PMID 28514442, 33961781]; CCR1 (BioGRID) [PMID 33961781]; CD177 (IntAct) [PMID 21193407].
S100A8 interacts with CDK2 (IntAct/BioGRID) [PMID 17353931, 21319273]; CDKN1A (IntAct/BioGRID) [PMID 21900206]; CEACAM3 (HPRD) [PMID 11708798]; CEP192 (IntAct) [PMID 35709258]; CFTR (IntAct/BioGRID) [PMID 26618866, 29924966, 31324722]; CHD3 (BioGRID) [PMID 28977666]; CHD4 (BioGRID) [PMID 28977666]; CHGB (IntAct/BioGRID/HPRD) [PMID 16169070]; CNR2 (IntAct/BioGRID) [PMID 31616248]; COP1 (BioGRID) [PMID 37689310]; COPS5 (IntAct/BioGRID) [PMID 21145461]; CSTA (BioGRID) [PMID 24981860]; CUL2 (BioGRID) [PMID 24981860]; CYLD (BioGRID) [PMID 27591049]; DCAF4 (BioGRID) [PMID 30945288]; DDX24 (BioGRID) [PMID 35864588]; DDX39B (BioGRID) [PMID 32989256]; DLD (IntAct/BioGRID) [PMID 29128334]; DMWD (IntAct/BioGRID) [PMID 19615732]; DOCK5 (BioGRID) [PMID 32203420]; DOCK8 (IntAct/BioGRID) [PMID 32203420]; DPH6 (IntAct/BioGRID) [PMID 28514442]; EDEM1 (BioGRID) [PMID 32423001]; EFHD1 (IntAct/BioGRID) [PMID 28514442, 33961781]; ELF1 (IntAct/BioGRID) [PMID 35140242].
S100A8 interacts with ELOB (BioGRID) [PMID 24981860]; ELOC (BioGRID) [PMID 24981860]; EPAS1 (IntAct/BioGRID) [PMID 24981860]; EPHB6 (IntAct/BioGRID) [PMID 35384245]; ERCC3 (BioGRID) [PMID 33961781]; ERCC8 (BioGRID) [PMID 34581821]; ERG28 (IntAct/BioGRID/HPRD) [PMID 16169070]; ESR1 (IntAct/BioGRID) [PMID 21182205, 25604459]; FABP5 (BioGRID) [PMID 24981860]; FANCD2 (BioGRID) [PMID 31180492]; FBXW7 (BioGRID) [PMID 33658012]; FHIP1A (IntAct) [PMID 34882091]; FNDC5 (BioGRID) [PMID 33961781]; GABARAPL1 (IntAct) [PMID 20562859]; GABPA (BioGRID) [PMID 33961781]; GAPDH (IntAct) [PMID 25417112]; GDF9 (IntAct/BioGRID/HPRD) [PMID 16169070]; GOT1 (BioGRID) [PMID 33961781]; GRB2 (IntAct/BioGRID) [PMID 24189400]; GSK3B (IntAct/BioGRID) [PMID 30824926]; H2AC11 (BioGRID) [PMID 24981860]; H2AC13 (BioGRID) [PMID 24981860]; H2AC15 (BioGRID) [PMID 24981860]; H2AC16 (BioGRID) [PMID 24981860]; H2AC17 (BioGRID) [PMID 24981860].
S100A8 interacts with HDAC2 (BioGRID) [PMID 30737378]; HEXIM1 (BioGRID) [PMID 29845934]; HSF1 (BioGRID) [PMID 36339263]; HSPA1A (BioGRID) [PMID 32687490]; HSPA1B (BioGRID) [PMID 32687490]; HSPA7 (BioGRID) [PMID 32687490]; IFI16 (IntAct/BioGRID) [PMID 25665578]; IGSF21 (IntAct/BioGRID) [PMID 16169070]; INSRR (BioGRID) [PMID 35384245]; KDM1A (BioGRID) [PMID 24981860]; KLC2 (IntAct/HPRD) [PMID 16169070]; KLK10 (BioGRID) [PMID 33961781]; KMT5A (IntAct/BioGRID) [PMID 24981860]; KRAS (BioGRID) [PMID 30639242]; KRT17 (BioGRID) [PMID 29859926]; LGALS7 (BioGRID) [PMID 24981860]; LGALS7B (BioGRID) [PMID 24981860]; LMTK3 (IntAct/BioGRID) [PMID 35384245]; LOXL2 (BioGRID) [PMID 31409639]; LRIF1 (BioGRID/HPRD) [PMID 16169070]; LRRK1 (IntAct/BioGRID) [PMID 17353931]; LRRK2 (IntAct) [PMID 31046837]; LTF (BioGRID) [PMID 24981860]; MACF1 (IntAct) [PMID 20174651]; MAGI1 (IntAct) [PMID 20174651].
S100A8 interacts with MAP3K3 (IntAct) [PMID 14743216]; MAPT (IntAct) [PMID 26402096, 35063084]; MARCHF2 (BioGRID) [PMID 32614325]; MCM2 (BioGRID) [PMID 25963833]; MCM5 (BioGRID) [PMID 25963833]; MERTK (IntAct/BioGRID) [PMID 35384245]; MET (IntAct/BioGRID) [PMID 35384245]; MOB1A (IntAct/BioGRID) [PMID 17353931]; MPO (BioGRID) [PMID 31536960]; MTHFD1L (IntAct) [PMID 20174651]; MYC (BioGRID) [PMID 29467282]; NCF2 (BioGRID/HPRD) [PMID 15642721]; NF2 (BioGRID) [PMID 26549023]; NFKBIB (IntAct) [PMID 14743216]; NFX1 (BioGRID) [PMID 31059266]; NLRP7 (BioGRID) [PMID 33838681]; NOS2 (IntAct) [PMID 25417112]; NR3C1 (BioGRID) [PMID 35124280]; NUAK1 (IntAct/BioGRID) [PMID 17353931]; NUDT3 (BioGRID) [PMID 33961781]; OCRL (IntAct/BioGRID) [PMID 32203420]; ODF2 (IntAct) [PMID 35709258]; OR2A4 (BioGRID) [PMID 33961781]; PAXIP1 (BioGRID) [PMID 22990118]; PCNA (BioGRID) [PMID 888800000822].
S100A8 interacts with PDCD11 (IntAct/BioGRID/HPRD) [PMID 16169070]; PHF11 (BioGRID) [PMID 33961781]; PHF21B (IntAct/BioGRID) [PMID 24981860]; PIGT (BioGRID) [PMID 33961781]; PINK1 (BioGRID) [PMID 31300519, 33961781]; POT1 (BioGRID) [PMID 20811636]; PPIA (IntAct/BioGRID/HPRD) [PMID 16169070]; PPM1B (IntAct/BioGRID) [PMID 17353931]; PPP2R2A (IntAct/BioGRID) [PMID 28330616]; PPP2R2B (IntAct/BioGRID) [PMID 19156129, 33961781]; PRKN (BioGRID) [PMID 32929329]; PRMT1 (IntAct/BioGRID/HPRD) [PMID 16169070]; PTDSS1 (BioGRID) [PMID 33961781]; PTEN (BioGRID) [PMID 26561776]; RAB17 (IntAct/HPRD) [PMID 16169070]; RAF1 (BioGRID) [PMID 36244648]; RALY (BioGRID) [PMID 24981860]; RBBP4 (BioGRID) [PMID 37689310]; RHBDD1 (BioGRID) [PMID 33961781]; RIF1 (IntAct) [PMID 16169070]; RIGI (BioGRID) [PMID 32513696]; RIPPLY3 (BioGRID) [PMID 33961781]; RNF11 (BioGRID) [PMID 31985874]; RNF5 (BioGRID) [PMID 30232010, 32614325]; RNF8 (BioGRID) [PMID 35831895].
S100A8 interacts with RPL26L1 (BioGRID) [PMID 24981860]; RPL35A (BioGRID) [PMID 24981860]; RPL36 (BioGRID) [PMID 24981860]; RYK (IntAct/BioGRID) [PMID 35384245]; S100A7 (BioGRID) [PMID 24981860]; S100A9 (BIND/IntAct/DIP/BioGRID/HPRD) [PMID 9867828, 10606357, 12553726, 15331440, 20174651, 20936779 and 2 more]; SARAF (BioGRID) [PMID 33961781]; SERPINB3 (BioGRID) [PMID 24981860]; SERPINB4 (BioGRID) [PMID 24981860]; SH2D3A (BioGRID) [PMID 33961781]; SHC1 (IntAct/BioGRID) [PMID 19380743, 24189400]; SIRT6 (BioGRID) [PMID 24169447]; SIRT7 (BioGRID) [PMID 22586326]; SKIC2 (IntAct) [PMID 20174651]; SLC15A4 (IntAct) [PMID 32433612]; SLC8A1 (IntAct) [PMID 31837246]; SLCO2B1 (HPRD) [PMID 16169070]; SLX1A (IntAct/BioGRID) [PMID 19596235]; SLX1B (IntAct/BioGRID) [PMID 19596235]; SLX4 (IntAct) [PMID 19596235]; SMTNL2 (IntAct/BioGRID) [PMID 28514442, 33961781]; SPRR2E (BioGRID) [PMID 24981860]; SSUH2 (BioGRID) [PMID 33961781]; ST7 (BioGRID) [PMID 33961781]; TBC1D22B (IntAct/BioGRID) [PMID 28514442, 33961781].
S100A8 interacts with TERF1 (BioGRID) [PMID 20811636]; TERF2 (BioGRID) [PMID 20811636]; TFAP4 (BioGRID) [PMID 19505873]; TMPRSS4 (BioGRID) [PMID 34709727]; TP53 (IntAct/BioGRID/HPRD) [PMID 16169070, 32807901, 35654045]; TRAF3IP1 (IntAct/BioGRID) [PMID 20391533]; TRIM25 (BioGRID) [PMID 29117863]; TRIM67 (BioGRID) [PMID 36215168]; TRPC4AP (BioGRID) [PMID 37689310]; TRPM4 (IntAct) [PMID 31837246]; TSPAN6 (BioGRID) [PMID 33961781]; TUBA1A (BioGRID) [PMID 15331440]; TUBA4A (IntAct/HPRD) [PMID 16169070]; TUBB (BioGRID) [PMID 15331440]; TUBGCP3 (BioGRID) [PMID 23443559]; UBASH3B (IntAct/BioGRID) [PMID 24189400]; UNC119 (IntAct/BioGRID/HPRD) [PMID 16169070]; UPK1A (BioGRID) [PMID 33961781]; USF2 (IntAct/BioGRID) [PMID 17353931]; USP15 (BioGRID) [PMID 31952546]; USP48 (BioGRID) [PMID 36607699]; VCAM1 (IntAct) [PMID 22623428]; VHL (BioGRID) [PMID 24981860]; VIRMA (BioGRID) [PMID 29507755]; WRAP73 (IntAct/BioGRID) [PMID 24981860].
S100A8 interacts with ZNF16 (IntAct) [PMID 21874239]; ZNF598 (BioGRID) [PMID 28685749]; ZRANB1 (BioGRID) [PMID 35944360].
S100A8 is affected by calcium(2+) (IntAct) [PMID 14681455, 17050004, 22489132, 25597447]; manganese(2+) (IntAct) [PMID 14681455, 17050004, 25597447]; zinc(2+) (IntAct) [PMID 14681455, 17050004, 25597447].
S100A8 is in a complex with NOS2 (IntAct/CORUM) [PMID 14681455, 25417112]; S100A9 (IntAct/CORUM) [PMID 14681455, 17050004, 17553524, 25417112, 25597447].